BRMS1
Homo sapiens, miEAA, miRTarBase mature

microRNAs (14):
- hsa-miR-221-5p
- hsa-miR-3152-5p
- hsa-miR-346
- hsa-miR-4642
- hsa-miR-4720-5p
- hsa-miR-4799-3p
- hsa-miR-488-5p
- hsa-miR-5586-5p
- hsa-miR-5588-5p
- hsa-miR-6778-3p
- hsa-miR-6791-3p
- hsa-miR-6829-3p
- hsa-miR-6836-3p
- hsa-miR-8073
